Argyrophilic Grain Disease
Homo sapiens, Harmonizome dataset DisGeNET Gene-Disease Associations

Link: https://www.disgenet.org/browser/0/1/0/C0338460
Set type: disease
Association: gene-disease associations curated from genetic association studies
Measurement: genetic association by data aggregation from genome-wide association and other genetic association studies

Genes (18):
PSPH, PSPN, MSMB, REG1A, STXBP3, RIDA, PSEN1, A2M, FUS, UBB, MAPT, STH, TARDBP, BPIFA2, LDLR, APP, SNCA, APOE
